Transcription factor: MYR2 (AT3G04030) (part 1 of 5)
Species: Arabidopsis thaliana
Database: AGRIS AtRegNet

DAP-seq targets, PMID 27203113 (11818):
AT4G07950, AT3G02880, AT1G18720, AT3G48410, AT2G12325, AT1G31490, AT3G28710, AT5G14130, EMB2777, AT3G02832, AT3G09490, AT1G16500, CP29, RAN3, UBA 2, AT5G23910, AT1G60110, AT3G11590, AT5G08580, AT4G09300, CAS1, AT4G12617, AT1G04390, AT2G46550, AT3G12830,
AT5G63070, AT5G58120, AT3G03610, AT5G54530, AT2G03500, CLC-F, AT3G10840, AT2G20070, AT5G49990, AT5G41860, AT1G22720, AT3G53400, AT4G36648, AT1G14970, USPL1, PFK5, AT1G14910, RPA1A, AT5G52950, AT3G02710, GSR 1, AT3G12640, AT3G57940, AT1G47650, AT2G33690,
AT3G50370, AT1G68650, SHA1, UAH, UGT78D3, CRR2, HMT2, ABCG37, RR21, NUDX15, AT2G10800, GolS6, MYB77, AT4G21260, AT1G60010, UREG, RNR2B, AT1G49210, AT3G57540, RGL1, AT4G22050, IDD7, AT1G04210, AT3G63233, STO,
AT1G73210, AT1G78530, AT3G50825, AT3G02060, TET14, ERS, AT3G55600, MIR156c, AT3G15578, ZIM, AT3G15909, AT3G21770, AT5G52055, AT2G32640, DCL1, AT5G24750, AT3G07500, AT5G13240, PPa4, MTN1, AT1G72500, AT5G66890, AT4G00990, AT5G37010, AT2G47890,
OPR2, BGLU15, AT2G28390, RPAC43, TMK1, SERPIN1, AT5G25920, DEG10, AT3G43320, WRR4, AT3G13600, SARD1, BPA1, AT4G21890, AT3G26445, AKINBETA1, AT2G05935, AT4G07800, AT2G40440, AT3G55140, AT2G44670, AT4G29905, MSRB6, TCTP, SPL4,
AT3G24927, XPB1, AT2G46060, pBRP2, AT5G15940, AT2G24330, SIP3, ZFP3, AT1G69580, SKD1, RAPTOR2, AT4G20325, AT3G58860, MEE15, AT5G37732, AT1G27190, CYP79F1, KPHMT1, AT2G46495, AT2G14980, PFD5, MIR826a, AT1G42480, NCED2, RGP4,
AT2G25150, AT3G13610, GAI, AT3G53960, MSRB1, AT3G58795, AT2G17785, SYP124, AT1G04171, RAD9, AT1G36100, PIN7, TPR2, AT3G07930, AT3G43850, AT1G32700, MCA2, AT1G03720, AT4G05581, AT5G28635, FAP1, AT3G30867, AT2G41451, AT1G56080, PAPP2C,
BCA6, NCED6, WRKY30, FAR7, SRO1, AT4G15670, AT1G76405, KEA1, AT3G50376, AT3G07670, AT4G22530, AT4G00890, AT5G51590, AT4G16475, CW14, AT1G64540, AT5G51080, AT5G03795, AT3G52870, AT3G22160, MBP1, AT4G10430, AT4G36210, MIR157a, NRPB3,
AT4G20310, AT1G48280, TBL21, 5PTase12, AT5G39471, ANT, AT1G54020, AT1G70200, AT4G05260, AT1G18871, AT5G53930, AT5G63190, PDE345, AT2G15690, AT1G80810, WRKY50, MIR156a, VAMP712, AT3G28460, AT4G30800, AT5G18490, AT1G30250, AT5G67140, GATA9, PAP14,
ECT8, AT1G54410, AT1G19740, GYRB2, AT1G26880, AT5G46160, AT2G30505, AT3G30712, AT3G28590, AT1G35210, AT5G53680, CYCP4;2, AT5G67200, AT1G70470, AT5G58280, AT4G12140, AT3G60920, AT5G24570, SD1-13, AT5G23430, AT3G43930, AT5G24620, AT1G47705, ATHB54, FTRA2,
AT5G04270, AT4G19430, PEI1, STM, AT3G30834, MSS3, AT5G64420, MYB40, AT2G39560, AT1G73600, AT5G53910, MYB70, AT1G30070, AT1G41840, NUDX23, AT5G61865, DOF2.4, TBL16, AT5G59410, SGP2, EDA30, AT3G41761, AT3G05935, MYB115, MPK3,
AT5G57200, MUB6, AT5G59050, SULTR3;4, AT1G61890, RD21A, AT1G33102, ERD14, AT4G28890, TUB2, AT5G35960, AT5G15845, AT4G26940, AT2G28450, AT2G17320, AT2G18940, CIB5, AT2G38695, RGTA1, RAD52-2, AT5G19810, AT1G69790, AT5G60080, NPH4, AT1G67430,
STS, AT3G09140, AT3G02840, SS4, KIN10, AT1G35200, AT2G16050, AT2G02050, AT1G08910, AT2G06555, AT1G57790, AT1G44810, ATMRK1, AT1G56690, IAA33, OCT1, AT2G06045, AT3G26935, AT4G19070, PUT4, AT4G04730, AT5G40320, AGL24, AT5G17410, ORP2B,
AT4G04300, AT5G40920, CRK6, AT2G30120, AT4G18670, AT3G23370, ATCSLC08, AT1G36070, GDU4, AT5G12100, AT5G37420, CRK23, UBC23, AT5G56520, AT2G19390, AT4G32130, AT5G49610, AT3G62200, AT3G58290, AT4G08134, CYS1, AT5G49580, NIP4;1, AT5G08650, RSW10,
AT3G08520, PAB3, AT3G29420, PIP5K1, AT1G70550, CPK1, NRAMP5, CIPK9, AT5G50801, ARA6, AT1G08125, NFXL1, AT1G03070, KU70, AT2G20616, AT2G33000, ABCC4, AT2G32450, AT5G49640, AT2G43730, AT1G10095, TRFL2, CP1, AT3G18845, AT1G11490,
AT1G48390, NGA3, AT4G22265, FAH1, AT4G04972, AT2G44510, AT3G28611, HKT1, ARF13, AT3G53250, AT3G19055, AT5G17910, AT2G44820, CXIP2, AT3G59180, PRN, ARPC4, AT3G30705, TAG1, AT1G74820, AT1G66850, AT5G07310, AT4G09560, AT2G15320, AT2G42388,
AT1G69543, AT4G12780, PPH, NAI1, AT3G25485, NMD3, AT5G09270, CES, AT3G49307, AT1G67750, AUG7, NPR4, QRT2, AT5G47980, AT5G47020, GDPD6, AT3G45700, PHO2, IGPD, OZF1, AT1G19480, CAK4, AT4G07890, ABCC12, AT2G26800,
AT4G35880, ADC2, AT1G12990, AT5G35796, NAKR2, AT4G21950, AT3G23245, AT1G12490, AT2G05400, AT5G57230, AT5G23955, GH9B1, MIR171b, GRF1, ABCA9, NSF, ARFB1B, AT4G29260, AT4G15720, MIR165b, AT3G55580, BME3, AT1G60680, AT1G34360, AT3G49055,
AT1G28040, AT4G37030, AT3G29150, IREG1, WRKY61, AT5G46820, SMZ, AT1G23610, TBL5, XBAT33, XYP2, AS2, AT1G23840, KCS12, AT4G07339, AGO4, RVE2, ARF3, AT5G42860, UMAMIT38, HB-7, AT1G10590, AT4G25410, AT2G23321, AT3G10910,
AT5G28880, AT1G73490, GRXC2, AT2G35580, MYB97, AGL21, NCED9, MAG2, LURE1.3, ABCA5, ASY2, AT2G16220, AT5G43680, AMP1, FUT4, AT5G20736, UGD3, LRX2, AT1G06923, AT2G28540, AT1G76620, AT4G19520, MIR835, AT5G14080, YSL2,
AT1G75590, AT1G70400, AT1G46336, AT3G59120, SIGC, AT5G40520, AT5G14500, AT1G57670, MBD02, AT1G18382, AT4G37180, AT4G04692, AT1G21510, AT1G16445, AT5G09820, AT2G24170, AT4G26280, AT1G73480, AT1G35181, AT5G66000, SSN2, AT5G04310, AT2G18850, AT4G36230, ACR3,
AT1G16840, MSR1, AT5G03830, ADR1-L2, AT4G36560, AT1G43330, AT1G15920, FRS10, CYCP1;1, AT4G17975, AT5G41505, BIM3, PIR121, AT4G22545, LOX1, AT1G13920, GRL, RUG3, AT1G12630, AT5G28190, ARFB1A, OPT3, AT5G41685, NAC014, TCP1,
UBC19, PARP2, AT3G51220, CTEXP, AT1G75510, AT2G25370, KT5, MRU1, AT1G67890, PDIL2-2, ARPN, HCC2, AT4G37290, AT3G45555, AT4G26620, NIP5;1, DAR4, GPS1, AT1G78550, AT5G11930, IAA30, UMAMIT30, GLR2.5, PERK11, MOT1,
AT4G34630, PEPR1, GATL7, AT3G11860, AT5G25580, AT1G10140, VLN4, AT4G32342, IAA13, ABCC5, AT3G52570, CKL6, AT4G18930, ENODL1, AT5G56975, AT1G73380, PRMT1A, FKBP15-1, AT4G33070, AT3G07565, AT1G10538, AT5G22600, AT4G16980, AT1G35780, AT5G22840,
AT4G30350, AT4G23364, UTR3, Cpn60alpha2, AT3G17715, REP, AT1G64290, AT3G22104, TOZ, AT5G61110, AT5G66070, AT5G56070, PDLP6, AT1G19410, SCPL51, AT3G43622, AT1G66220, AT1G47970, RGE1, NAS4, CIPK1, ARC3, AT5G05090, AT1G17232, AT1G15240,
GMII, AT3G33163, ERF73, AT3G11150, AT1G69680, TBL38, LAC7, AT2G23890, AT5G12190, A/N-InvC, CYP709B1, AT4G17483, AT2G41380, AT5G04920, PHT4;1, TRM24, AT1G28570, AT5G63087, AT1G49800, PGK, AT1G02290, VEL3, AT2G19200, NPC3, TLP4,
ATERDJ3A, AT4G06701, AT1G02990, AT1G02040, ADK, HTA6, AT1G01440, GUS1, AT4G10080, AT4G20220, AT1G20657, BAM4, GC4, AT2G38465, AT3G21360, AT3G21690, AT3G47800, AT3G58410, AT3G56360, SYNC1, PKS4, AT2G25610, AT5G07710, AT2G19740, AT2G10990,
AT4G02055, MSRA5, MTK, MIPS3, AT1G23570, NUDX27, AT5G06610, AT3G59680, PHP, CYP78A9, AT3G62310, AT1G59833, AT3G24110, AT5G17090, MS1, AT1G10720, CAT3, EMB3113, AT1G24485, APRR2, AT2G28320, SOT12, AT1G06890, AT2G26267, AT1G74456,
AT4G14780, AT5G07360, AT2G47640, OXS2, NET3C, AT5G14650, AT3G08530, CYCD1;1, AT4G34450, AT2G28060, AT5G47435, AT3G30830, WEB1, AT5G18940, AT4G00525, AT4G16470, AT5G28295, AT1G66210, FBA1, AT2G05410, AT3G17998, AT5G19025, AT3G15260, AT3G47120, AT1G20590,
NRAMP2, AT4G28420, CPK9, AT3G57620, AT4G09530, LACS4, AT2G02780, AGP16, AMT2, ATBET12, AT3G23600, NIK2, AT3G49551, INO, RNS2, AT5G67490, AT2G17020, GA3OX3, AT5G56800, EMB2785, CKL2, TPS11, NRAMP6, NUB1, AT2G38500,
ADT4, AT5G02450, AT5G39790, AT5G25625, AT4G37660, GPX2, MYB3R-3, G4, BBD1, EPC1, RHA1A, AT4G25290, AT1G21920, AT5G59450, SHV3, CHR5, AT5G43310, AT5G51320, GAD4, AT2G21385, PERK8, DHS, AT2G22060, AT4G37483, AT1G61690,
AT4G33960, FRU, AT4G15563, AT5G66050, AT5G58950, AT5G45740, AT2G19380, AT5G03140, AT2G05680, AT2G41670, AT3G55430, AT4G26255, AT4G30040, AT3G19900, AT3G57160, AT5G09890, RR2, AT5G24940, AT3G28923, AT1G36975, RTFL6, AT3G10015, AT1G25520, PMD2, AT4G06674,
AT5G59480, AT2G20330, AT4G05160, AT3G12190, AT5G57310, AT4G31240, AT4G01150, AT3G49350, NIP4;2, AT5G55970, AT5G53588, AT3G43432, AT5G28860, emb1507, NRT2.2, PRT6, ENDO4, AT1G10090, AT3G47070, cICDH, AT3G17540, AT3G45638, AT5G26990, AT5G67290, AT3G09020,
AT5G20885, AT5G44530, XTH17, AT1G36630, CENP-C, LSM6B, TBL42, AT5G24890, TIN1, AT3G06150, AT1G13850, AT4G10130, SPL7, AT2G29820, AT5G64501, SKOR, PBD2, AT2G38820, AT3G28960, AT1G64035, AT1G42698, SQS1, RTFL8, UBC33, AT4G06639,
NUDT17, ROPGEF1, AT5G11560, CYP710A2, AT3G42680, AT1G58420, AT5G40020, AT3G57420, AT2G15010, AOR, LPPepsilon1, AT5G53940, APT5, HCC1, AT2G32788, CYP78A8, AT1G50180, ECT6, RD21B, CYCA3;2, AT2G26790, AT1G19660, AT2G12405, SULTR1;3, AT1G22190,
AT1G37110, AT2G19572, AT3G47580, AT4G13200, AT3G06440, AT1G01670, AT2G32140, ABCC1, AT2G36145, AT4G08670, AT4G04167, CLE43, ABCG8, KAN3, HIT3, PID, AT1G49610, SK6, CPK14, AT3G23109, AT3G44755, AT1G22140, WIP2, TMT2, AT3G08750,
IMS1, AT1G08310, AT3G47342, AT1G29270, ATGA2OX1, AT4G37445, AT5G46295, NP2, AT1G62045, AT2G12400, AHL19, LYK4, AT3G13260, MYB12, AT1G29195, AT1G28540, ACR8, AT2G01220, AT4G39930, MSH7, CDF2, PEX11A, AT5G64490, AT5G56900, SKP2A,
AT1G08360, AT1G34405, ERF13, AT1G30750, AT3G11320, CYP76C2, HA5, XTH30, AT2G27480, AT2G27229, AT5G38340, AT5G50900, AGD11, PBP1, AT1G63420, TBL3, AT5G35725, AT3G17340, AT1G68390, AT4G01290, AT5G49950, TS1, AT5G62560, MED32, UMAMIT12,
ARO2, AT5G09290, AT5G35775, AT3G61826, AT2G11320, AT5G16610, OTP82, AT5G47250, AT5G09700, GLN1;4, OTP80, ROPGEF13, AT5G66440, AT1G63070, AT1G64590, PP2CG1, AT1G29090, TBL28, MNP, AT5G38400, AT4G14300, AT4G01860, NHL8, CB5-C, AT4G15820,
AT5G48990, AT3G10405, WRKY46, AT5G46890, AT3G14170, NTT, AT3G16680, AT1G29520, AT1G53790, AT4G16330, AT2G20835, AT1G12930, PHT3;2, SIP2, AT4G17765, GONST3, AT1G48090, LCR10, AT4G30250, AT3G53402, AT3G59845, AT3G31005, CHUP1, GDU3, AT5G60460,
KCS11, AT1G12470, AT1G54950, FAD3, AT1G53550, PAP10, CCD7, ATPD, ADS2, AT1G29179, AT2G20562, TCP3, PME31, CSLG2, MAF5, AT3G05165, NTL, AT1G35410, GPAT2, AT3G60935, AT1G75710, FAR8, AT5G08350, AT5G50111, AT2G18090,
AT5G05570, BG3, MIR858a, AT5G28820, AT3G42728, AT2G31040, ABCB17, MAB1, AT3G10780, AT1G78040, RFC1, AT2G37130, NAP, AT1G15757, AT2G36700, AT2G24580, CAC2, RPL, AT5G50760, AT5G22930, AT5G64190, AT5G40830, VFB1, LON2, AT1G11940,
AT5G14480, NARA5, AT4G12410, AT4G13840, AT1G35330, CYP89A7, TPS5, AT1G18980, AT5G15660, AT1G78995, MIR395e, HAP8, AT5G47490, PUM4, IAA18, HAI1, AT1G62820, OEP37, RBP47A, DAR5, AT2G20760, PHT3;1, AT3G10439, AT4G35270, AT1G70080,
RLK1, AT2G16860, AT2G18970, TAAC, CRK, ALDH11A3, HEXO3, AGL102, AT3G44160, ATL5, P58IPK, ABO6, TED4, SPY, PHYC, AT3G03776, AT2G11820, AT1G32040, IDL5, KAN2, AT1G79740, AT5G40630, AT1G62305, AT3G26380, AT4G37090,
AT5G64010, AT5G36230, AT1G30150, AT5G03870, PAP9, ECH2, AT1G10580, TIL2, AT4G12917, AT4G16630, AT4G27850, AT1G52300, SDP1-LIKE, AT3G42182, UGT72E2, AT1G49690, LURP1, AT1G49330, AT4G35080, AT2G17760, GDU2, NPC6, AT1G02260, UMAMIT4, AT1G55790,
HMGB3, AT1G10350, ATP5, AT2G25730, AT4G06549, AT3G63460, AT5G26617, Cand1, AT5G42640, MAG1, EXPA1, AT1G54450, LHCB4.1, AT2G15292, AT5G11410, GOA, AT1G10020, AT5G43150, AT4G08555, AT1G14930, AT3G30737, IMPA-7, ASL9, AT5G09995, AT3G18840,
AT5G57885, AT1G45231, MKS1, AT5G14210, AT4G19980, AT4G00124, HB16, CYP79A3P, BGLU31, AT4G08850, ATK4, AT3G11490, AT4G00270, CYCD6;1, AT3G52050, ACT3, WRKY24, CUL4, ATCHX7, AT5G56810, AT1G19960, NDA2, AT5G26692, SRG3, UGLYAH,
AT1G66235, AT3G05755, AT2G42990, AT5G26840, AT1G61420, CYP96A7, AT1G77930, XT2, AT4G36520, AT2G33280, AT1G61590, AT2G27950, AT1G53410, AT2G48030, AT1G78310, AT3G62040, AT2G46160, AT5G02210, AT3G02510, AT1G26620, XTH16, AT1G66920, AT1G22403, AT5G28671, LURE1.1,
AT1G35610, AT5G49900, AT1G11410, AT2G27090, ABCC2, AT1G57730, AT4G39780, AT3G45243, CBL9, AT4G33970, TAFII21, NAP1;1, AT1G66940, AT3G30885, AT5G27760, AT5G36297, AT1G30820, AT1G37080, AT4G01355, AT3G43090, DAR2, U6-1, AT4G30370, G6PD1, ACS,
QUA1, AT3G52030, GSTL2, AT5G28500, AT1G33700, AT1G75880, AVA-P1, AT2G27580, AT5G20090, AT5G41530, AT1G47480, AT4G14990, scpl18, AT4G13730, AT1G26773, AT5G17073, APG5, RLP55, AT4G07600, BEE3, AT4G24790, AT3G52390, AT3G57310, SCL5, AT1G36510,
MSRB3, AT1G77138, CYP81D3, AT5G28237, AT3G29830, KOR2, AT1G09220, AT2G14800, AT5G33300, AT1G52790, AT1G55220, ACLB-2, EIF4A-2, AT3G32940, AT2G26100, SFP2, AT5G65100, DI19, AT5G20870, AT1G22120, AT4G14385, SK41, AT1G47330, MLO2, AT4G34280,
AT5G09850, IBS1, TBL26, CHX6A, WRKY33, AT1G36490, AT1G43770, AT1G46840, AT5G40040, AT1G21500, AT3G20300, AAP2, AT2G25590, TLP8, PP2-B1, AT1G50670, GSTU6, AT4G10780, GRF3, AT4G26920, AT5G57400, PSL4, HMGS, ABCB5, AT2G28200,
LHCA4, AT5G25475, CYP86A2, GRF2, AT1G52342, AT4G02140, AT2G05530, AT3G19460, AT4G36000, AT3G02315, ABCC10, GLU2, ESP1, AT5G05070, AT1G32280, AT5G14590, AT4G39880, ACAT2, AT5G13770, AT5G28405, SHT, AT1G07550, AT4G21650, UPM1, AT5G45428,
FYPP3, RL5, CLE1, ORA47, AT3G31051, AT2G05518, AT1G70590, AT4G08056, AT4G02870, PAP28, RR12, AT4G30540, RGF2, AT1G11930, AKR4C10, MIR319b, GTE2, SSE1, DIS1, CDI, AAP5, AT3G50380, AT5G64690, AT3G60730, RPN5B,
CDC20.4, AT3G08600, AT1G44760, AT5G07215, AT5G06560, AT5G46680, PHT1;6, AT1G50110, AT3G53440, AT5G19500, EMS1, AT1G55950, SERK1, SIZ1, AT3G16590, NGA4, AT1G21475, AT2G32275, PMH2, AT3G49080, ATS1, AHG11, AT3G28315, AT3G24518, AT2G16360,
AT3G49030, CBL5, MYB36, AT4G26540, PRF1, PUB12, AT3G07080, AT1G28070, AT5G10630, AT3G11690, AT4G02120, AT1G11020, AT4G26980, HDS, AT1G19400, CYSA, SWEETIE, AT3G60580, CB5LP, AT4G32470, AT1G62050, AT2G12730, AT5G65685, AT3G45955, NF-YC12,
AT3G16930, ROXY2, MYB51, SPA4, WRKY19, AT4G06568, GMI1, NUC, MEF29, AT5G56380, AT1G24330, CIPK19, AT5G67390, MGD2, AT3G51050, CYP71B4, AT3G56230, AT5G20290, CNX1, NRT1.6, GLTP3, AT1G20600, AT1G36450, AT2G18860, NIC3,
LBD41, ZYP1b, STOP1, AT2G28980, MIA40, AT5G06730, AT4G08345, PSY1R, AT5G65820, AT4G13455, AT4G22760, AT2G14590, AT2G01130, AT1G29660, G6PD4, AT4G20480, AT5G27860, HB-1, PHYE, SWEET17, XBAT31, ASN1, AT2G42520, AT3G23170, PRH75,
AT5G46720, AT4G24290, NRPD1A, AT1G25240, AT1G73750, AT5G03580, AT1G70000, AT4G19500, AT1G47320, AT3G22080, TRM21, AT1G74150, FAR4, AT1G19373, ACD5, AT1G67780, NIP2;1, AT3G07840, AT2G31290, AT4G01790, AT1G20990, AT4G03115, AT3G09250, AT2G36180, GH9A1,
AT3G27860, AT3G46770, VDAC1, AT5G45000, AT5G18760, AT5G38820, AT4G02320, AT2G44735, GLR1.4, AT4G04316, AT2G25100, AT1G67035, AT5G50150, AT2G40530, AT2G38180, AT2G29065, EMB2730, LYM2, AT2G32760, AT4G10060, AT2G05985, KCS1, CNGC13, AT3G09035, ABR1,
AT3G42140, TRIP-1, SPX1, AT2G07620, AT4G11355, AT2G21830, AT2G09994, AT1G78476, AT3G11450, SADHU5-2, AT5G51110, AT5G63941, AT3G29375, AT5G55640, AT1G34250, AT5G61310, BZO2H1, AT5G15640, AT4G05140, AT3G28153, AUR1, AT5G08360, FRS7, AT1G27880, AT3G27325,
AT5G23850, AT2G23060, SAD2, AT5G64270, PUB9, IPK2BETA, PG2, AT2G23780, AT5G52272, AT2G01820, GAF1, EME1B, AT5G54480, AT4G39170, MMZ2, AT2G07811, AT1G51040, AT3G52350, AT4G08940, POLGAMMA2, BZIP49, AT3G51250, UGT76D1, AT1G22910, AT3G07470,
AT3G59390, HAM1, AT5G61390, ORC2, NUDT10, AT5G03890, AT1G58248, ERF11, AT3G58210, AT5G10120, TGA9, AT4G28080, MAPKKK6, AT1G17340, AT4G28570, AT1G01073, AT2G20280, AT3G01572, EMB2754, AT1G62790, ACR1, AT2G07730, AT5G49530, AT1G75610, AT1G02620,
LAS, AT5G15050, AT3G54070, AT1G30310, AT3G27770, AT3G48030, RLP21, AT4G21910, RABG3c, HHP2, HDG12, AGL56, AT1G44160, AT1G29800, AT3G16660, AT4G23580, AT2G32295, AT1G47740, TADA, AT3G26750, AT3G25910, RLP11, PDLP4, AT2G13295, AT2G22100,
AT1G64065, AT2G20110, AT4G08022, AT1G23150, CERK1, SLP3, AT3G49930, WEE1, GRF6, AT5G58595, CYCB2;2, AT2G12390, AT3G54680, AT1G78400, SHW1, AT5G67340, AT4G38950, WRKY67, ABI4, AT4G31530, AT4G01040, MT3, AT5G56452, AT5G63150, NUDT7,
AT1G32020, AT3G30843, AT1G13310, AT2G33720, AT4G17350, AT4G21060, PDIL2-3, NRPD2A, AT1G07728, AT5G35777, PRL, NMT1, AT5G35535, AT3G04250, ABCI9, AT3G42910, AT5G08500, ZW18, AT4G33660, AT3G46950, MSRB8, AT3G43250, AT1G19690, AT2G26730, AT1G47400,
AT4G37950, NUC-L2, AT3G07290, TIP, HBP5, KAPP, AT5G28523, AT1G55928, AGL12, AT1G52530, AT3G63320, AT2G12470, AT1G23460, AT2G31271, GATA13, OEP16-1, MSRB5, AT3G45440, AT5G53590, AT5G40847, AT2G30840, AT4G26820, AT2G42670, TRX3, AT5G61570,
AT5G27300, NDP1, AT4G25585, PC-MYB1, APK, CLE13, AT2G15250, AT4G03505, AT4G39300, AT4G12000, AT5G55530, AGP41, AT4G02660, KCS16, PTM, AT2G43795, AT5G49540, AT4G07932, AT3G14320, CML41, CPL2, AT3G61028, AT3G59300, AT1G63230, ABF4,
MLO11, AT1G80870, PLC1, AT1G31940, AT1G23270, ALPHA-SNAP1, AT3G28370, LIF2, LEJ2, AT2G46420, AT1G63860, AT3G55050, AT3G09915, AT1G74730, AT1G55750, HESO1, AT4G04410, AT2G14220, AT2G27440, AT1G23790, AT5G40310, EPS1, AT3G25750, AT1G61860, AT2G16385,
AT3G44935, AT3G27950, AT3G58720, AT4G16850, AT5G26330, AT1G17410, AT5G64685, AT5G02370, AT5G19097, AT5G59860, AT1G55530, DAR6, AT3G24840, AT5G37000, AT1G12030, YUC4, AT5G55670, YUC10, AT1G63490, AT4G11790, COX10, ZIP8, PGSIP3, OBF5, EDA3,
AT3G03150, PGSIP1, AT3G53810, AT5G20700, AT3G17270, AT1G73930, ALE1, AT5G07730, PAC1, AT4G15640, AT2G38255, VPS20.2, AT5G28920, WPP2, E12A11, AT3G07870, ATL3, GGP1, AT1G26180, MIR850, ADS1, HK1, AT5G24580, AT3G46160, AT1G74840,
RHA2B, MYB34, MIR395b, AT4G06609, LAX2, MEE18, AT2G10175, PHL1, AT4G25940, AT3G61680, AT1G36270, AT2G13980, AT2G02870, AT5G58880, AT2G04900, AT1G13360, AT1G36060, DAD1, RGLG4, AT5G05360, AT5G39240, OPT1, AT1G52470, AK-HSDH II, AT2G26970,
AT4G13860, AT1G07160, AT5G48412, MGDC, AT1G27420, PCB2, AT3G04350, RLP28, BARS1, AT1G74390, AT5G38460, AT2G47250, AT3G47250, VHA-A3, AT1G52420, AT4G09490, AT2G37840, AT3G01300, AT4G26800, MEMB11, PSAT, AT2G12160, AT1G03106, NRT2.3, ROPGEF2,
KNAT2, RPS2, CAD1, AT3G27550, AT5G46310, AT5G44060, ARD3, AT3G51120, MEF8, AT5G65290, AT1G61730, FKGP, AT5G11070, AT1G80450, PYL3, AT2G43386, AT2G29060, AT3G33011, AT3G06880, AT1G30540, AT5G56690, AT2G15880, AT3G24120, AT5G65910, AT5G15400,
AT3G13980, VDD, PEN1, AT1G04960, HSP81-2, emb2170, NAGS2, CAT4, GOS11, AT2G02148, XPO1A, AT4G06748, MIR863, HAB1, AT2G14200, AT4G36610, MIR169f, AT1G56030, AT1G19830, AT1G12120, AT2G27430, AT4G10440, AT3G30745, AT2G44120, RTFL11,
AT1G29041, AT3G49020, AT1G27150, NCBP, NAC011, AT3G22920, AT3G56250, UDG4, AT5G39010, CBP60G, MSBP1, UGT73D1, AT1G31310, AT4G16610, PUP19, QRT1, AT3G61198, AT1G53100, MAP1C, AT4G26230, AT3G58000, G6PD6, AT1G72160, AT5G49410, FRO5,
AT2G16510, IAA14, LCR33, ELIP1, AT1G28190, AT5G43415, AT4G37553, PIA1, AT4G05170, RIC6, AT1G10190, ENODL2, ABCI17, AT2G45245, AHA10, LCR15, AT3G21295, AT2G42950, AT2G04235, AT3G13940, AT3G62960, GlcNAc1pUT1, AT3G59110, AT5G19420, AT1G72130,
AT4G34310, AT1G32090, AT1G55840, AT5G26673, AT5G02890, AT1G23201, AT3G30790, GAD, AT2G38980, BI1, GAMMA-VPE, AT5G35425, AT4G22660, AT5G04320, bZIP70, AT2G37420, HOL3, AT2G38600, SDH7, TRM23, AT5G33415, Prx37, AT1G51440, AT5G41550, AT1G47860,
SNC4, HYP1, AT2G37950, IDD12, AT2G30940, AT2G06095, GATA29, AT4G20320, AT3G22050, AT3G49730, AT3G26890, MIOX2, AT1G63770, AT1G72180, PTF1, AT4G15680, TT5, RLP9, AT1G66060, AT5G12323, SRO5, DCF, AT1G05140, AT4G29100, AT5G51490,
DL1C, AT1G24420, AT5G24060, GGH3, AT2G31800, AT5G51370, AT3G58480, TAS3, AT1G27695, BRCA1, AT5G40410, AT2G22610, RLP50, AT5G25400, AT1G66650, AT5G57710, AT1G52820, AT2G37510, RR10, CHLI1, PUB17, AT4G33550, AT1G34070, PHS1, AT1G51805,
AT2G12440, CTF2A, AT4G19570, GSTU27, PLP9, ATM, GH9B17, AT5G02170, AT1G35820, AT1G44608, AT3G48370, RR17, AT4G08340, AT4G29480, AT1G26300, MC5, AT1G54200, RDR6, AT3G58530, AT2G33847, AT4G20160, AT1G23500, MIR169n, CB5-A, MEE25,
AT5G62830, AT5G04730, AT1G05510, AT4G35905, ATSPS4F, AT5G11940, AT2G43180, AT5G50805, AT2G42005, CLPR1, NPR3, PDLP3, AT5G35740, PUT2, RIP1, PAE2, SK32, AT2G22660, AGL41, JAX1, AT1G33055, AT3G05835, ATBCAT-5, AT1G34042, AT5G40460,
AT3G22040, COX15, HEMA2, AT1G62055, AT2G06560, AT1G27850, AT2G45135, CR88, AT4G29790, RIN13, AT1G31690, AT1G36890, AT5G11250, AFP1, AT5G25300, CYP96A10, AT3G27809, UBP2, AT5G02090, BBX27, LCR75, KUP10, AT5G16453, AT3G58900, ABCG43,
AT2G24650, GDC1, TAF4B, AT1G20810, ARI4, AT3G50780, AT5G41050, UTR2, ADK1, PIF7, UPB1, AT5G44320, ADS4, SAB, DFO, AT2G07120, AT1G04880, AT5G45440, AT5G01595, AT1G71710, AT3G19390, AT5G50130, AT5G09960, AT5G22860, AT2G01023,
RR13, SEC14, AT3G43425, TAP46, E2F3, ARAC1, AT5G48655, AT4G28450, AT3G47940, AT4G03811, AT2G03920, AT4G17140, TGG3, MAPKKK5, AT2G44600, AT2G22080, GCS1, AT2G31490, AT1G29120, MMT, AT4G21310, AT4G25830, AT1G68030, CYP71B25, AT1G52180,
AT2G32350, AT3G31359, TTN10, MES10, KING1, AT4G05360, AT3G07185, AT1G67240, AT2G10256, AT5G45350, AT1G62520, AT4G18425, AT3G42510, TTN5, AT4G17790, YUC1, AT5G33253, AT3G11930, TOPP3, AT1G64385, AT2G25430, AT4G37860, JMT, AT4G20006, AT2G46662,
XTH14, AT4G35850, PSK2, AT5G14140, AT1G34300, CMPG1, PTL, AT1G48490, AT5G12150, AT1G64583, AT2G05090, AT2G43371, AT5G01210, HIPP21, AT3G04020, ATE2, PGM2, AT4G28840, TBL39, AT5G31536, AT1G10385, AT4G10220, AT1G27670, AT2G37660, POP1,
AT5G51780, AT5G06470, AT5G07900, AT3G19310, AT3G29033, AT4G25835, MEE65, AT5G15390, MYB3R-5, AT3G29789, SRS5, AT5G15060, SSP4b, IPT3, AT3G17900, AT2G13420, AT5G64170, AT3G04640, CYP97A3, AT3G42660, ECT7, AT3G21620, FLS2, AT2G18245, PAPS3,
AT5G54661, AT3G29580, AT3G25013, AT1G20790, AT3G59170, AT3G50320, AT5G53620, AT4G27580, AT1G16750, AT3G32240, AT1G12830, AT5G42635, NDPK1, AT3G07550, IDD14, ABCB12, AT4G22860, AT5G13940, AT3G31425, AT5G26800, AT5G39450, AT5G45530, AT5G45240, AT1G75000, RSH2,
AT5G22608, AT1G19210, AT3G62430, AT2G31090, AT3G24480, AT5G45720, UBC18, MAP65-9, AT5G35805, KAC2, ECA4, CRCK3, NHD2, AT1G16025, RLP46, AT3G02100, AT5G35798, AT2G41450, AT3G24760, TAS1B, AT2G12977, NF-YA7, AT2G29610, AT1G74870, AT4G08406,
AT3G05600, AT5G41680, AT3G45200, GLDP2, UGE1, AT1G27180, AT5G52882, GSL03, AT3G45443, AT5G45715, AT5G60590, GRP14, AT4G03450, AT3G61670, AT3G56880, SUB, AT2G15410, PES2, AT5G10960, AT2G15360, AT4G30240, AT1G80140, EXO70B2, AT1G62510, AT5G13181,
RAP2.7, AT5G38010, AT2G20100, GPAT6, LNG1, LBD28, AT2G40765, AT1G69430, AT1G49015, AT2G29910, AT1G33475, AT4G20330, AT5G22310, GAUT4, AT1G33120, ICU2, OFP13, AT1G04000, RBL10, ECA3, AN3, SMAP2, AT2G43500, AT2G26190, AT3G05410,
TBL23, AT2G06500, IRX9-L, AT3G30703, CML11, AT3G21480, MTO3, AT2G05801, AT1G28400, AT3G52055, AGL92, AT2G07362, AT1G27070, AT5G19257, AT3G10320, XBCP3, AT1G54575, AT1G61930, GH9A4, AT2G16405, AT1G23520, AT3G13820, AT1G57565, SNOR77, AT1G63835,
AT1G49560, AT5G37381, AT3G44704, AT1G36495, AT3G23420, AT2G47500, AT5G45560, AT4G07340, AT1G44080, AT2G36650, MIR156g, AT5G18600, AT2G14500, AT5G17070, AT5G38090, NAC048, HB26, AT3G48710, AT3G46840, AT2G05812, AT3G07460, AT3G57460, AT1G21738, GSTU4, AT3G52730,
MIR169b, AT1G75530, AT3G04525, AT1G27210, AT1G29965, AT5G63170, AT2G47660, SP1L4, AT1G76280, ML1, AT1G52696, AT3G19320, AT5G28200, AT5G64480, AT1G52110, 5PTASE11, AT4G29090, AT1G48840, IAA7, FAS1, AT1G60750, AT1G68260, PCR11, IQD28, FTSH12
